TBX21 (T-box transcription factor 21)
Homo sapiens, ChEA3 tissue library, brain

Content: genes co-expressed with the factor in samples of this tissue

Co-expressed genes (300):
NDUFA5P10, IGHV3OR16-12, KRT72, AC006987.6, KRT18P33, OR2L5, RTEL1P1, CTD-2144E22.11, CTB-47B8.4, RP11-1315F8.2, AC093787.1, PDZK1IP1, PLAG1, MTHFD2P6, RP1-101G11.2, KCNS3, RP11-344N17.12, POLD3, ARHGEF35, MTCYBP22, CTC-451A6.5, RPL7AP28, TM9SF2, SH3TC2, GCM2,
DPY19L2P5, RP11-325L12.5, RP11-555H23.1, CTD-2089O24.2, GLDC, F8A2, XRCC2, BUB1B-PAK6, CNPPD1, TEX10, ZNF726, TUBA3C, AC073476.1, MMD2, TAAR5, IGHJ6, IGHV4-4, IGLV1-44, IGKV1-16, IGLC2, IGLV2-11, CCL22, IGLV1-47, RP11-316M21.9, RAMP3,
MRGPRX3, IGKV1-8, IGLC3, PNPT1P2, CFAP119, ETHE1, TSTD1, IGLV9-49, CCL17, IGHM, AC000041.8, LHFPL6, SFTPC, RP11-365O16.1, EEF1A1P32, NANOGP2, IGLV2-8, AC005559.3, IGHV5-51, TRAV3, CHADL, RPL7AP61, LRRC52, RP1-69B13.2, TUBA5P,
IGLV3-1, TCP10L2, IGHA1, IGKV2-30, HNRNPH1P1, GLYATL3, RP4-682C21.2, JCHAIN, ZFP57, SHC1P1, SPTSSB, RP11-241F15.9, DHX40, MTCYBP13, RP11-60C6.8, IGHV3-49, AC079112.1, GPR27, EBI3, IGKV3D-20, AP1B1P2, AP000593.5, REG4, NDUFAF7, CMKLR1,
TAS2R15P, RP11-586K12.13, HLA-G, HSPA12B, GNAI2P1, IGHJ4, ACP6, RP11-82H13.2, WNT2, PCDHGB5, BTN3A2, IGHV2-70, CICP13, RPS3P2, IGHV3-7, RP11-85D18.1, HLA-K, AL365181.1, RP11-326A13.3, RP11-136G2.1, STPG4, IFNG, RP11-388B24.4, MDM4, LRRC53,
TRBV3-1, WASF2, BTF3L4P3, RP11-5N19.3, IGKV1-13, FTH1P2, SPI1, KLHL13, FTH1P5, GLOD4, RP11-454P7.3, RP11-815J4.5, OXA1L, FAAH, IGLV2-14, UBA52P7, CCNB3P1, MIMS2, IGLC7, SPATA31D2P, PM20D1, P2RY10, DUSP2, PI4K2B, POTEKP,
RP11-467N20.7, AC079305.5, PFN1P10, RP11-403D15.1, FTH1P16, TRAV4, RCC2P4, LGMNP1, CAMK1, RP11-758N13.3, AF131215.1, RP11-6F2.3, GOLGA2P9, RP5-934G17.6, OXER1, AC233755.1, ACTBL2, TRBV6-1, GAPDHP63, TACC3, VWA8P1, TRBV27, DRC11L, CRIP1P1, ELL2P4,
CCR8, RNASE10, CREB3, RP3-400B16.2, PRDX2P4, RP11-1180F24.3, PGC, ZNF302, RP4-803A2.1, MTRES1, CTD-2545M3.6, ACTG1P21, TMSB4XP3, SNRPCP15, SAR1AP1, RP11-286H14.4, RP11-397E7.4, EEF1GP5, LA16C-306E5.1, PRR13P4, RP11-471J7.1, AC005795.1, RPL7P17, RP11-190G13.4, RP3-422G23.4,
FTMT, PCDHGA4, RP11-396C23.3, PKMP2, SGSH, SNRPCP8, RHBDF1P1, RP11-804M7.2, ALDOAP2, LIPJ, RP11-451J24.1, RP11-1267H10.2, RP11-549B18.3, ACTR3P3, PFN1P11, POTEJ, STT3A, RP3-432I18.1, TRBV5-6, TEPSIN, MTND6P15, IGKV2-24, RP11-1036E20.7, PGAM1P2, RP11-543B16.2,
RP4-593M8.1, PTPN7, OR7E163P, BMI1P1, TRAV1-1, DDX3P3, DCX, EIF4A1P10, PPIAP22, IGHV5-78, FAM30C, TRBV10-1, CH17-212P11.4, CFL1P4, HM190170.1, RP11-481K9.4, PYDC1, NCF4, RP13-313G19.2, PKMP4, AURKB, UBBP1, RP11-703I16.3, RXFP4, AC113404.1,
AC067940.1, ATP5F1BP1, CCL25, TUBB8P6, RFC5, NECAP1P1, TRBC1, TMEM125, ATP5PDP4, ULK4P2, COX5BP1, AL049829.1, DUSP8P5, ALDOAP1, CD3D, KLHL2P1, PABPN1L, GAPDHP44, RP11-385M4.2, SLC31A1P1, SH3GL1P2, BATF, RUNX3, DSTNP5, RP11-109P14.8,
TUBB4BP7, DPP3P1, TREM2, GNA15, RP11-117N2.2, EIF1P4, CTD-2116N17.1, AC012354.8, SLAMF1, MT1P3, UBBP4, LA16C-3G11.7, SDHDP2, RP11-343B5.1, RAP1BP1, SMIM24, NXPE1, PKLR, ABCG4, AC115115.4, LPIN3, GPX1P1, PSAT1P2, CCNQP1, B3GNT2P1
